RCC-ER
Homo sapiens, Harmonizome dataset COSMIC Cell Line Gene CNV Profiles

cell line derived from kidney (Catalogue of Somatic Mutations In Cancer)

Set type: cell line
Association: gene-cell line associations by copy number variation of gene across cell lines
Measurement: copy number variation by microarray

Low copy number (3):
- MAP4K5 (mitogen-activated protein kinase kinase kinase kinase 5)
- DUSP22 (dual specificity phosphatase 22)
- MIR4509-1 (microRNA 4509-1)
